Gene set: CSK
Organism: Homo sapiens
Source: Harmonizome dataset KEA Substrates of Kinases
Set type: kinase
Association: substrate-kinase associations from low-throughput or high-throughput phosphoproteomics data
Measurement: association by data aggregation
c-src tyrosine kinase.  (NCBI Entrez Gene Database, 1445)
Link: http://www.ncbi.nlm.nih.gov/gene/1445

Genes (21):
- PTPN18 (protein tyrosine phosphatase non-receptor type 18)
- CTNNB1 (catenin beta 1)
- FGR (FGR proto-oncogene, Src family tyrosine kinase)
- CSK (C-terminal Src kinase)
- TLR3 (toll like receptor 3)
- HNRNPK (heterogeneous nuclear ribonucleoprotein K)
- PXN (paxillin)
- RGS16 (regulator of G protein signaling 16)
- YES1 (YES proto-oncogene 1, Src family tyrosine kinase)
- SLK (STE20 like kinase)
- HCK (HCK proto-oncogene, Src family tyrosine kinase)
- PTPRC (protein tyrosine phosphatase receptor type C)
- SRC (SRC proto-oncogene, non-receptor tyrosine kinase)
- RB1 (RB transcriptional corepressor 1)
- LYN (LYN proto-oncogene, Src family tyrosine kinase)
- GSN (gelsolin)
- PARD3 (par-3 family cell polarity regulator)
- FYN (FYN proto-oncogene, Src family tyrosine kinase)
- PECAM1 (platelet and endothelial cell adhesion molecule 1)
- MAPK15 (mitogen-activated protein kinase 15)
- LCK (LCK proto-oncogene, Src family tyrosine kinase)
